Nonspecific Interstitial Pneumonia
Homo sapiens, Harmonizome dataset DisGeNET Gene-Disease Associations

An idiopathic interstitial pneumonia that occurs mainly in women, people who do not smoke, and people younger than 50 years with no known cause or risk factors. Lung biopsies may show predominantly interstitial inflammation or fibrosis or a combination of inflammation and fibrosis. A dry cough and shortness of breath develop over 6 to 18 months. Low-grade fever and a feeling of illness (malaise) may occur. (Human Disease Ontology, DOID_2801)

Link: https://www.disgenet.org/browser/0/1/0/C1290344
Set type: disease
Association: gene-disease associations curated from genetic association studies
Measurement: genetic association by data aggregation from genome-wide association and other genetic association studies

Genes (28):
ADAM11, BMP3, BTG3, CCL22, CCL7, CD163, COL1A1, COL1A2, COL3A1, COL5A1, COL5A2, FGF10, FOXF1, IFI44, IL13, KRT20, MAPK7, MS4A1, MUC1, MUC5B, NR4A3, SERPINE1, SERPINH1, SFTPC, SSRP1,
STX2, TNF, WNT5A
